Set: iPS DF4.7
Species: Homo sapiens
Database: Enrichr library Tissue Protein Expression from ProteomicsDB
Set type: proteins with high abundance in a cell line or tissue by mass spectrometry
Resource: https://www.proteomicsdb.org/

Genes (301):
DHFR2, ZNF576, SNN, DPH3, ANKRD42, TRDC, DOC2A, ZNF135, PYDC1, C3orf70, TRIM60, CMTM8, CCDC34, ZNF710, PAX7, ZFPM1, LRIT3, ZNF84, KRTAP10-5, ZMAT5, DEPDC4, ANKMY1, PEX5L, TRPM6, SETD9,
ASIC1, ZNF137P, TICAM2, LNP1, DMRT3, ENPP7, CAPRIN2, DNASE2B, EZH1, NDST3, WHR1, TMEM74B, YY2, TRIM58, RBM18, MEI4, SLC12A8, GABRA4, DVL1, IHO1, ALLC, MFSD2B, PAX2, CCDC110, MRGPRG,
B3GALT4, NOXA1, DRC11, KCNK13, TIMM23B, SIVA1, CLLU1-AS1, NETO2, IRAK2, CDKL2, DRC5, PABPC1L2A, KDM8, RBM11, GARIN1B, SIGLEC9, SHLD1, FMN2, MYB, MAMDC4, MDGA1, XRCC3, ZNF271P, PCDHA2, HMGN2P46,
SGPP2, HES4, CENPBD1P, TMEM234, TNFRSF11A, INS, MFAP3, TBX15, MARVELD2, KNCN, PRLH, ING2, NMBR, TECRL, DDI2, CD1B, ACOT6, C11orf40, OTP, KRTAP4-4, RFPL1, GIN1, ZNF300, ATXN7L2, ELFN2,
CLMB, GPC2, MED31, TRIB1, PTCRA, PPP1R42, SACK1F, KCNK6, TPGS2, ZBTB41, SLC1A7, ANKFN1, KRTAP9-3, WFDC1, SLC38A12, OR10C1, PRR3, PRSS12, TNNI3, HHATL, SLC9D1, HIPK3, CHRNB4, ZBTB45, PCGF1,
TMEM14A, GTF2IRD2, MPL, CSNK1G2-AS1, NACA4P, SLC5A7, ZKSCAN4, OVOL1, KRTAP26-1, OC90, TMEM108, LRFN4, ELMOD3, MYOG, SLC10A4, CCKAR, BMP2KL, LRFN3, TMEM233, FGF11, RNPEPL1, AMMECR1, FANCF, ZBED8L, PHTF2,
UBE2NL, RNF111, PDX1, FBXO25, DOK7, FBXO42, MYH8, SOX14, GADD45A, SLC18A3, SULT1C3, C2CD4C, ATP5MC1, GAFA1, DCLK3, TMEM132B, HOXC10, TRPC4AP, CDK19, ANKHD1, REG1B, CHST12, NR1I2, NODAL, TRIM41,
SLC25A34, LMX1B, AGAP11, C16orf82, ZNF724, PRR16, ARRDC4, HTR3C, BACE1, STARD4, PRRG4, C4orf17, SPZ1, BMP15, TTLL3, ZBTB9, EID2, ZNF524, ASIC3, WASHC2A, ZNF878, ZNF781, C1orf216, C12orf76, ZNF181,
SOCS6, MCF2L2, AHRR, ZNF420, EVI2A, CYP7A1, BMP2, SLC25A38, ISL2, RHOD, KRTAP1-5, ZNF791, S100A7P3, HRES1, OCLM, APOBEC4, BOLL, NECAB1, GPANK1, ARK2C, ANP32CP, USPL1, ZNF44, TMEM127, ZNF77,
PPP1R36, RNF125, GIP, METRNL, MINAR1, CDH7, EREG, ATXN7, ZNF431, SYT14, SLC25A53, PABIR3, TMEM248, RGS21, CTC1, OTOG, ZNF491, RAB6C, SEC14L5, NTRK3, RALYL, KLF6, RGS4, RORA, ANKRD34B,
SLC19A2, NGF, ATG14, ICOS, GPR63, FAM78B, ZNF28, ARMC7, XK, OR51F2, CEBPD, S100G, SPRR4, PRKY, BCL2L2, LGALS12, CINP, EDA2R, ZDHHC7, TIGIT, NUDT13, PCDHB3, RAB1C, TSTD2, ASTL,
BAGE, SLC22A17, GATA4, NR4A2, HOXD13, ORMDL1, KRTAP13-1, RBAK, ZNF703, PCDH15, PPARG, TUBD1, LRRC39, CAVIN4, SERHL, ANKLE1, TIGD5, ZNF175, HOXA11, RETREG1, FMO6P, HTR1A, OSR2, KCNK5, CHAC1,
CDX1
